protein protein interaction variant
Caenorhabditis elegans, WormBase phenotype annotations

Variations in the selective and non-covalent physical association between two or more proteins, compared to control.

Identifier: WBPhenotype:0001370
Parent terms: is a protein interaction variant
Child terms with annotated genes: protein aggregation variant (555); protein complex organization variant (14)
Further genes annotated only to more specific terms: 564

Genes whose perturbation gives this phenotype (20):
- air-2 (Aurora/IPL1-related protein kinase 2): (RNAi) WBPaper00026599
- C50F4.16 (Uridine diphosphate glucose pyrophosphatase NUDT14): (allele) WBPaper00032281
- cks-1 (Cyclin-dependent kinases regulatory subunit): (allele) WBPaper00026975
- clpp-1 (ATP-dependent Clp protease proteolytic subunit 1, mitochondrial): (RNAi) WBPaper00031084
- crp-1 (Cdc-42 Related Protein): (allele) WBPaper00031857
- daf-2 (Insulin-like receptor subunit beta;Protein kinase domain-containing protein;receptor protein-tyrosine kinase): (RNAi) WBPaper00027682
- ftt-2 (14-3-3 domain-containing protein;14-3-3-like protein 2): (RNAi) WBPaper00027682
- gpa-16 (Guanine nucleotide-binding protein alpha-16 subunit): (allele) WBPaper00031928
- hsb-1 (Heat shock factor-binding protein 1): (allele) WBPaper00040689
- mdf-1 (uncharacterized protein): (allele) WBPaper00032281
- pop-1 (Protein pop-1): (allele) WBPaper00026603
- prmt-1 (Protein arginine N-methyltransferase 1): (allele) WBPaper00038379
- rnp-3 (RRM domain-containing protein): (allele) WBPaper00038354
- rnp-8 (RRM domain-containing protein): (allele) WBPaper00033205
- spg-7 (AFG3-like protein spg-7): (RNAi) WBPaper00031084
- syp-1 (uncharacterized protein): (allele) WBPaper00039957
- syp-2 (Biogenesis of lysosome-related organelles complex 1 subunit 1): (allele) WBPaper00039957
- Y32F6B.5 (ncRNA): (allele) WBPaper00031857
- Y95B8A.21: (allele) WBPaper00031928
- zyg-1 (putative serine/threonine-protein kinase zyg-1): (allele) WBPaper00032281
